microRNA set: regulation of viral process
Species: Mus musculus
Database: miEAA, miRPathDB GO Biological process mature

microRNAs (1):
- mmu-miR-133b-3p
